# migratory cranial neural crest cell

Organism: Danio rerio
Source: FishEnrichr library Phenotype GeneRIF
Set type: genes linked to the term through PubMed papers that mention both

Genes (10):
- bmp4 (bone morphogenetic protein 4)
- disp1 (dispatched RND transporter family member 1)
- hdac4 (histone deacetylase 4)
- pax7a (paired box 7a)
- id2a (inhibitor of DNA binding 2a)
- zic2a (zic family member 2 (odd-paired homolog, Drosophila), a)
- twist1a (twist family bHLH transcription factor 1a)
- zic2b (zic family member 2 (odd-paired homolog, Drosophila) b)
- lrp5 (low density lipoprotein receptor-related protein 5)
- tgfb3 (transforming growth factor, beta 3)
